Organism: Rattus norvegicus
Source: Alliance of Genome Resources disease annotations
Evidence codes: IEA electronic annotation

Associated genes (1):
- Zmynd10 (zinc finger, MYND-type containing 10): implicated via orthology, IEA based on ZMYND10 (Hsa), Zmynd10 (Mmu)

Disease: primary ciliary dyskinesia 22
A primary ciliary dyskinesia that is characterized by autosomal recessive inheritance with outer and inner dynein arm defect, recurrent respiratory infections, persistent rhinosinusitis, otitis media, chronic cough, variable presence of situs abnormalities, and has material basis in homozygous or compound heterozygous mutation in the ZMYND10 gene on chromosome 3p21.
Identifier: DOID:0110597
Synonyms: CILD22; primary ciliary dyskinesia 22, with or without situs inversus; ZMYND10-RELATED CONDITION
Parent terms: is a primary ciliary dyskinesia
